Gene set: stomach inflammation
Species: Mus musculus (genes given as human orthologs)
Database: Harmonizome dataset MPO Gene-Phenotype Associations
Link: http://www.informatics.jax.org/searches/Phat.cgi?id=MP:0001873
Set type: phenotype
Association: gene-phenotype associations from phenotyping studies of knockout mice
Measurement: association by various assays depending on phenotype

Genes (26):
- RELB (RELB proto-oncogene, NF-kB subunit)
- IL18 (interleukin 18)
- SMAD3 (SMAD family member 3)
- SLC9A4 (solute carrier family 9 member A4)
- AIRE (autoimmune regulator)
- SH3BP2 (SH3 domain binding protein 2)
- SPDEF (SAM pointed domain containing ETS transcription factor)
- OCLN (occludin)
- PRKDC (protein kinase, DNA-activated, catalytic subunit)
- RUNX3 (RUNX family transcription factor 3)
- TOP3B (DNA topoisomerase III beta)
- IFNG (interferon gamma)
- A4GNT (alpha-1,4-N-acetylglucosaminyltransferase)
- TTC7A (tetratricopeptide repeat domain 7A)
- SHARPIN (SHANK associated RH domain interactor)
- TREX1 (three prime repair exonuclease 1)
- SLC9A2 (solute carrier family 9 member A2)
- IL4 (interleukin 4)
- XCL1 (X-C motif chemokine ligand 1)
- IL6ST (interleukin 6 cytokine family signal transducer)
- GAST (gastrin)
- OLFM4 (olfactomedin 4)
- TGFB1 (transforming growth factor beta 1)
- FOXP3 (forkhead box P3)
- SOX2 (SRY-box transcription factor 2)
- KITLG (KIT ligand)
